Organism: Xenopus tropicalis
Source: Gene Ontology annotations
Aspect: biological process
Evidence codes: IBA biological aspect of ancestor

Genes annotated directly (1):
- znf554 (zinc finger protein 554): involved in, IBA

Further genes annotated to more specific terms (1):
- acsl5 (acyl-CoA synthetase long chain family member 5)

GO term: regulation of fatty acid transport
Any process that modulates the frequency, rate or extent of fatty acid transport.
Identifier: GO:2000191
Parent terms: is a regulation of lipid transport; is a regulation of organic acid transport
Regulates: regulates fatty acid transport
Child terms with annotated genes: regulation of long-chain fatty acid import into cell (1); positive regulation of fatty acid transport (1)
